Organism: Homo sapiens
Source: ChEA3 tissue library, breast
Content: genes co-expressed with the factor in samples of this tissue

Co-expressed genes (300):
NISCH, FHIP2B, LENG8, HDAC7, TNFRSF14, LZTR1, CAMTA2, TMEM259, SPPL2B, APBB3, LTBP3, TUBGCP6, PIP5K1C, MAPK8IP3, ARHGEF1, SYMPK, GABBR1, PLXNB1, MIB2, CHKB, PKD1P6, TNK2, SNRNP70, ACADVL, ENGASE,
TTLL3, PPP1R12C, ZNF862, LZTS2, ECHDC2, C1RL, MICAL1, TSC2, CALCOCO1, PKD1, STAB1, WASH2P, TECPR1, CLASRP, SLC27A1, MYO15B, NFIC, ABCA7, SHFL, TYK2, SHC2, NPIPB5, MAN2C1, AP1G2, AGAP6,
CLCN7, ADAMTS10, MAP3K6, SORBS3, ARAP1, ZSCAN18, SLC39A13, TPCN1, CNKSR1, TNS2, MEGF6, WASH6P, KAT2A, TSPOAP1, ZNF692, WDR6, NPIPA1, ARSA, TLE5, MZF1, PARP3, TCIRG1, CAPN10, AKAP17A, IDUA,
MAU2, PLD2, EML3, RP11-1212A22.1, RFNG, SBNO2, FAM193B, GRAMD1A, ATN1, NPIPB3, CIC, D2HGDH, VILL, LMF2, GSDMD, DMPK, RP11-949J7.8, MAPKBP1, ABHD17A, ZBTB48, VPS39, GGA1, PCED1A, JMJD7-PLA2G4B, ZDHHC1,
ZMIZ2, PHRF1, PILRB, TEPSIN, ARHGEF17, MINK1, HDAC6, MLLT6, DGKQ, TBC1D17, SIX5, WASH7P, POLRMT, GFOD3P, EZH1, CPT1B, RHOT2, FAAP100, ARAP3, PIDD1, YJU2B, TMEM175, SLC12A4, ACAP3, AGAP4,
PPP6R2, DCHS1, INTS3, COL16A1, PTPN23, KMT2B, MYO9B, PNPLA7, ENG, SGSM3, SLC38A10, NFATC4, HEXD, FLYWCH1, ABTB1, NRBP2, TAF1C, NBL1, ANO8, WDR81, MTMR9LP, ATP13A1, MXRA8, IKBKB, ADCY4,
PRR12, SCAMP4, CHKB-CPT1B, NCKAP5L, MVP, TRABD, FZR1, TMEM198B, SCAP, SRRM2, AGAP9, DENND2B, SLC49A3, RP11-514P8.6, PLEKHM2, HDAC10, PIGQ, ZBTB7B, PLA2G4B, HGS, BBS1, RP11-274B21.3, TRMT2A, WDTC1, ZFP36L1,
NCOR2, PICK1, CICP14, FCGRT, ZNF865, MEF2D, CABIN1, WDR13, PHF1, OSBPL5, PNKP, PLCB2, NEIL1, GAK, ARHGAP27, CCNL2, LAMB2, AGAP5, RALGDS, MUM1, SEMA6C, MAP2K7, DNAJB2, INTS11, TJAP1,
CPLX1, CRIPAK, FAM156B, FES, CRACR2B, WASHC1, LRCH4, MBD6, CBX7, PLEKHH3, THBS3, HSF4, NOD1, CENPT, TYMP, NEURL4, OBSCN, SUN2, HSPG2, LTBP4, SLC12A7, CROCC, RERE, MED25, TNRC18,
TRAK1, LCAT, C1orf159, PLD3, KIAA0930, INPP5E, SGSM2, RP11-231C14.4, KRABD3, WASH3P, MBD1, AC138969.4, CCDC57, SNAPC4, IGSF8, PARP10, ADAMTS13, DHX58, ASAP3, TNFRSF25, CYBC1, RTEL1-TNFRSF6B, AKAP8L, ATG4B, MYL5,
WDR90, KDM4B, FASTK, IL4R, TLE2, BTBD2, LMF1, RNPEPL1, MIER2, CIMAP1B, MGRN1, PML, AEBP1, PALD1, PTOV1, ARHGEF25, COL6A1, SH2D3C, STING1, ARHGEF40, NOTCH4, CTIF, HGSNAT, TBKBP1, ATF6B,
PNPLA2, USP20, CLK2, SCRN2, SLC25A28, LAMA5, CD74, DPP7, AP2A2, MMP25, COL6A2, PPP1R13L, AHDC1, PPP2R5B, NUCB1, URGCP, RP11-384K6.6, CEP170B, ACE, CNOT12, PHLDB1, CSAD, TMEM63A, BICRA, CTBP1

Transcription factor: STAT6 (signal transducer and activator of transcription 6)
